amino acid catabolic process
Pseudomonas aeruginosa PAO1, Gene Ontology annotations

The chemical reactions and pathways resulting in the breakdown of amino acids, organic acids containing one or more amino substituents.

Identifier: GO:0009063
Synonyms: amino acid breakdown; amino acid catabolism; amino acid degradation; cellular amino acid catabolic process
Parent terms: is a amino acid metabolic process; is a catabolic process
Child terms with annotated genes: L-arginine catabolic process (17); L-asparagine catabolic process (1); L-glutamate catabolic process (1); L-glutamine catabolic process (1); glycine catabolic process (8); L-histidine catabolic process (8); L-phenylalanine catabolic process (11); L-proline catabolic process (1); L-serine catabolic process (4); L-threonine catabolic process (3); L-tryptophan catabolic process (3); L-tyrosine catabolic process (4); L-ornithine catabolic process (1); branched-chain amino acid catabolic process (14); GABA catabolic process (2); L-cysteine catabolic process (2); trans-4-hydroxy-L-proline catabolic process (6); L-lysine catabolic process (2); D-amino acid catabolic process (6)
Aspect: biological process
Evidence codes: IEA electronic annotation

Genes annotated directly (3):
- sdaB (L-serine dehydratase): involved in, IEA
- catB (muconate cycloisomerase I): involved in, IEA
- sdaA (L-serine dehydratase): involved in, IEA

Further genes annotated to more specific terms (87):
- aruC (acetylornithine aminotransferase)
- arcD (arginine/ornithine antiporter)
- PA4983 (two-component response regulator)
- kynU (kynureninase KynU)
- PA4796 (hypothetical protein)
- gcvP2 (glycine dehydrogenase)
- fahA (fumarylacetoacetase)
- dauA (FAD-dependent catabolic D-arginine dehydrogenase DauA)
- mmsA (methylmalonate-semialdehyde dehydrogenase)
- PA1267 (hypothetical protein)
- bkdA2 (2-oxoisovalerate dehydrogenase subunit beta)
- PA3844 (hypothetical protein)
- arcA (arginine deiminase)
- PA0902 (hypothetical protein)
- aruB (N-succinylarginine dihydrolase)
- aruD (N-succinylglutamate 5-semialdehyde dehydrogenase)
- gcvH2 (glycine cleavage system protein H)
- phhR (transcriptional regulator PhhR)
- PA5326 (hypothetical protein)
- PA1638 (glutaminase)
- liuE (3-hydroxy-3-isohexenylglutaryl-CoA/hydroxy-methylglutaryl-CoA lyase)
- PA1252 (bifunctional Delta(1)-pyrroline-2-carboxylate/Delta(1)-piperideine-2-carboxylate reductase)
- PA3174 (transcriptional regulator)
- hpd (4-hydroxyphenylpyruvate dioxygenase)
- PA3667 (cysteine desulfurase)
- PA3416 (pyruvate dehydrogenase E1 component subunit beta)
- PA0266 (5-aminovalerate aminotransferase DavT)
- PA1266 (oxidoreductase)
- bkdA1 (2-oxoisovalerate dehydrogenase subunit alpha)
- PA0747 (aldehyde dehydrogenase)
- ansB (glutaminase-asparaginase)
- gcvT
- PA2473 (glutathione S-transferase)
- gcvT2 (glycine cleavage system protein T2)
- liuA (isovaleryl-CoA dehydrogenase)
- hutG (N-formylglutamate amidohydrolase)
- PA0473 (glutathione S-transferase)
- liuD (methylcrotonyl-CoA carboxylase subunit alpha)
- mmsB (3-hydroxyisobutyrate dehydrogenase)
- PA1259 (hypothetical protein)
- oruR (ornithine utilization transcriptional regulator OruR)
- dsdA (D-serine dehydratase)
- PA1061 (hypothetical protein)
- PA2449 (transcriptional regulator)
- liuB (methylcrotonyl-CoA carboxylase subunit beta)
- gcvH1 (glycine cleavage system protein H)
- phhC (aromatic amino acid aminotransferase)
- maiA (maleylacetoacetate isomerase)
- aruE (succinylglutamate desuccinylase)
- PA5093 (histidine/phenylalanine ammonia-lyase)
- gpuA (guanidinopropionase)
- PA0467 (hypothetical protein)
- hutH (histidine ammonia-lyase)
- hutU (urocanate hydratase)
- liuC (gamma-carboxygeranoyl-CoA hydratase)
- PA1253 (semialdehyde dehydrogenase)
- PA0744 (enoyl-CoA hydratase)
- PA5084 (oxidoreductase)
- PA3175 (formimidoylglutamase)
- aruF (arginine N-succinyltransferase subunit alpha)
- dauB (NAD(P)H-dependent anabolic L-arginine dehydrogenase DauB)
- PA4401 (glutathione S-transferase)
- gdhB (NAD-specific glutamate dehydrogenase)
- PA2355 (FMNH2-dependent monooxygenase)
- aruH (arginine:pyruvate transaminase AruH)
- PA0851 (hypothetical protein)
- aruI (hypothetical protein)
- aruG (arginine N-succinyltransferase subunit beta)
- PA0656 (HIT family protein)
- gbuA (guanidinobutyrase)
- kynB (kynurenine formamidase KynB)
- aruS
- PA1254 (dihydrodipicolinate synthetase)
- hmgA (homogentisate 1,2-dioxygenase)
- PA0743 (NAD-dependent L-serine dehydrogenase)
- kynA (tryptophan 2,3-dioxygenase)
- speA
- dadA (D-amino acid dehydrogenase small subunit)
- gcvP1 (glycine dehydrogenase)
- phhA (phenylalanine 4-monooxygenase)
- PA5106 (N-formimino-L-glutamate deiminase)
- PA0130 (3-oxopropanoate dehydrogenase)
- PA5079 (D-tyrosyl-tRNA(Tyr) deacylase)
- hutI (imidazolonepropionase)
- davD
- putA (bifunctional proline dehydrogenase/pyrroline-5-carboxylate dehydrogenase)
- ltaE
